spermatogenesis
Drosophila melanogaster, Gene Ontology annotations

The developmental process by which male germ line stem cells self renew or give rise to successive cell types resulting in the development of a spermatozoa.

Identifier: GO:0007283
Synonyms: generation of spermatozoa
Parent terms: is a developmental process involved in reproduction; is a male gamete generation
Child terms with annotated genes: spermatogonial cell division (4); primary spermatocyte growth (2); testicular fusome organization (1); male germline ring canal formation (3); male germ-line stem cell asymmetric division (8); male germ-line cyst formation (2); spermatocyte division (9); male germ-line cyst encapsulation (9); spermatid differentiation (158)
Aspect: biological process
Evidence codes: IBA biological aspect of ancestor; IDA direct assay; IEA electronic annotation; IEP expression pattern; IGI genetic interaction; IMP mutant phenotype; IPI physical interaction; NAS non-traceable author statement; TAS traceable author statement

Genes annotated directly (149):
- achi (achintya): involved in, IEP PMID:12756169; IMP PMID:12756169; IEP PMID:12756170; IMP PMID:12756170; 2 more
- ACXA (Adenylyl cyclase X A): involved in, IEP PMID:11180822
- ACXB (Adenylyl cyclase X B): involved in, IEP PMID:11180822
- ACXC (Adenylyl cyclase X C): involved in, IEP PMID:11180822
- Adar (Adenosine deaminase acting on RNA): involved in, IEP PMID:38891830
- alphaTub84D (alpha-Tubulin at 84D): involved in, IMP PMID:9188100
- aly (always early): involved in, IEP PMID:11076766; IMP PMID:8620860
- aPKC (atypical protein kinase C): involved in, IMP PMID:24830287
- Arf6 (ADP ribosylation factor 6): involved in, IMP PMID:18039970
- asRNA:TS15 (antisense RNA:testis-specific 15): involved in, IMP PMID:27516619
- asun (asunder): involved in, IMP PMID:19357193; IMP PMID:22764052
- bam (bag of marbles): involved in, IMP PMID:28588035
- bel (belle): involved in, IMP PMID:15572142
- can (cannonball): involved in, IMP PMID:8620860
- CG18605 (uncharacterized protein): involved in, IMP PMID:38991729
- comr (cookie monster): involved in, IMP PMID:12490562
- ctp (cut up): involved in, IMP PMID:15020714
- Ctr1C (Copper transporter 1C): involved in, IMP PMID:20351114
- Cul3 (Cullin 3): involved in, IMP PMID:23409089
- Cyp40 (Cyclophilin 40): acts upstream of positive effect, IMP PMID:33176138
- DCTN5-p25 (Dynactin 5, p25 subunit): involved in, IMP PMID:23409089
- Ddx1 (Dead-box-1): involved in, IMP PMID:26433063
- Diap1 (Death-associated inhibitor of apoptosis 1): involved in, IMP PMID:23409089
- Dic61B (Dynein intermediate chain at 61B): involved in, IMP PMID:22145020
- dila (dilatory): involved in, IMP PMID:21750193
- dj (don juan): involved in, TAS PMID:10066164
- dmrt11E (doublesex-Mab related 11E): involved in, IMP PMID:25361961
- DnaJ-60 (DnaJ-like-60): involved in, IEP PMID:9372188
- eIF4E3 (eukaryotic translation initiation factor 4E3): involved in, IMP PMID:22833128
- eIF4G2 (eukaryotic translation initiation factor 4G2): involved in, IMP PMID:17611220
- Eip74EF (Ecdysone-induced protein 74EF): involved in, IMP PMID:32725718
- ERR (estrogen-related receptor): involved in, IMP PMID:25361961
- exu (exuperantia): involved in, TAS PMID:1752438
- eya (eyes absent): involved in, IMP PMID:12781687
- fbl (fumble): involved in, IMP PMID:19602483
- fwd (four wheel drive): involved in, IMP PMID:19995935
- fzo (fuzzy onions): involved in, TAS PMID:12778126
- gammaTub23C (gamma-Tubulin at 23C): involved in, NAS PMID:34660584
- Grip84 (Gamma-tubulin ring protein 84): involved in, IMP PMID:16236791
- Hip14 (Huntingtin-interacting protein 14): involved in, IMP PMID:23409089
- hmw (hemingway): involved in, IMP PMID:24554765
- Hsp60C (Heat shock protein 60C): involved in, IMP PMID:16385159
- HtrA2 (HTRA2-related serine protease): involved in, IMP PMID:19118185
- hyd (hyperplastic discs): involved in, IMP PMID:20604743; IMP PMID:7958417
- Imp (IGF-II mRNA-binding protein): involved in, IEP PMID:18820448
- Inx2 (Innexin 2): involved in, IMP PMID:26116660
- Iswi (Imitation SWI): involved in, IMP PMID:26549447
- Kap-alpha1 (karyopherin alpha1): involved in, IMP PMID:23409089
- kmg (kumgang): involved in, IMP PMID:28522526
- Lam (Lamin): involved in, IMP PMID:23827710
- Lar (Leukocyte-antigen-related-like): involved in, IMP PMID:25361961
- Lasp (lasp): involved in, IMP PMID:18655828
- lds (lodestar): involved in, IMP PMID:19047413
- Lis-1 (Lissencephaly-1): involved in, IMP PMID:22764052
- lncRNA:CR42858 (long non-coding RNA:CR42858): involved in, IMP PMID:27516619
- lncRNA:CR42859 (long non-coding RNA:CR42859): involved in, IMP PMID:27516619
- lncRNA:CR43282 (long non-coding RNA::CR43282): involved in, IMP PMID:27516619
- lncRNA:CR43306 (long non-coding RNA:CR43306): involved in, IMP PMID:27516619
- lncRNA:CR43356 (long non-coding RNA:CR43356): involved in, IMP PMID:27516619
- lncRNA:CR43414 (long non-coding RNA:CR43414): involved in, IMP PMID:27516619
- lncRNA:CR43416 (long non-coding RNA:CR43416): involved in, IMP PMID:27516619
- lncRNA:CR43484 (long non-coding RNA:CR43484): involved in, IMP PMID:27516619
- lncRNA:CR43753 (long non-coding RNA:CR43753): involved in, IMP PMID:27516619
- lncRNA:CR43802 (long non-coding RNA:CR43802): involved in, IMP PMID:27516619
- lncRNA:CR43848 (long non-coding RNA:CR43848): involved in, IMP PMID:27516619
- lncRNA:CR43852 (long non-coding RNA:CR43852): involved in, IMP PMID:27516619
- lncRNA:CR43862 (long non-coding RNA:CR43862): involved in, IMP PMID:27516619
- lncRNA:CR44344 (long non-coding RNA:CR44344): involved in, IMP PMID:27516619
- lncRNA:CR44371 (long non-coding RNA:CR44371): involved in, IMP PMID:27516619
- lncRNA:CR44412 (long non-coding RNA:CR44412): involved in, IMP PMID:27516619
- lncRNA:CR44420 (long non-coding RNA:CR44420): involved in, IMP PMID:27516619
- lncRNA:CR44585 (long non-coding RNA:CR44585): involved in, IMP PMID:27516619
- lncRNA:CR45542 (long non-coding RNA:CR45542): involved in, IMP PMID:27516619
- lncRNA:CR45670 (long non-coding RNA:CR45670): involved in, IMP PMID:27516619
- lncRNA:CR45727 (long non-coding RNA:CR45727): involved in, IMP PMID:27516619
- lncRNA:TS1 (long noncoding RNA: testis-specific 1): involved in, IMP PMID:27516619
- lncRNA:TS18 (long noncoding RNA: testis-specific 18): involved in, IMP PMID:27516619
- lncRNA:TS2 (long noncoding RNA: testis-specific 2): involved in, IMP PMID:27516619
- lncRNA:TS26 (long noncoding RNA: testis-specific 26): involved in, IMP PMID:27516619
- lncRNA:TS27 (long noncoding RNA: testis-specific 27): involved in, IMP PMID:27516619
- lncRNA:TS3 (long noncoding RNA: testis-specific 3): involved in, IMP PMID:27516619
- mael (maelstrom): involved in, IMP PMID:19758565; IBA
- mei-P26 (meiotic P26): involved in, IMP PMID:27035939
- Mer (Merlin): involved in, IMP PMID:18186933
- Mi-2 (Mi-2): involved in, IMP PMID:23409089
- mia (meiosis I arrest): involved in, IMP PMID:8620860
- mil (milkah): involved in, IMP PMID:23454210
- mip120 (Myb-interacting protein 120): involved in, IMP PMID:17403774
- mip40 (Myb-interacting protein 40): involved in, IMP PMID:17403774
- ms(3)76Ba (male sterile (3) 76Ba): involved in, IMP PMID:23409089
- Mst36Fa (Male-specific transcript 36Fa): involved in, IMP PMID:20726908
- Mst36Fb (Male-specific transcript 36Fb): involved in, IMP PMID:20726908
- Mst84Da (Male-specific RNA 84Da): involved in, IGI with Mst84Db, Mst84Dc, Mst84Dd PMID:1684716
- Mst84Db (Male-specific RNA 84Db): involved in, IGI with Mst84Da, Mst84Dc, Mst84Dd PMID:1684716
- Mst84Dc (Male-specific RNA 84Dc): involved in, IGI with Mst84Da, Mst84Db, Mst84Dd PMID:1684716
- Mst84Dd (Male-specific RNA 84Dd): involved in, IGI with Mst84Da, Mst84Db, Mst84Dc PMID:1684716
- Mst87F (Male-specific RNA 87F): involved in, IEP PMID:2835228
- Mst89B (Mst89B): involved in, IEP PMID:9799434
- mt:Cyt-b (mitochondrial Cytochrome b): involved in, IMP PMID:21407254
- mtsh (mitoshell): involved in, IMP PMID:20491580
- nanos (nanos): involved in, IMP PMID:10101171
- nht (no hitter): involved in, IMP PMID:15456720; IMP PMID:23409089
- Nup154 (Nucleoporin 154kD): involved in, IMP PMID:9732281
- orb2 (orb2): involved in, IMP PMID:24830287; IBA
- pAbp (poly(A) binding protein): involved in, IMP PMID:20604743
- PAPLA1 (Phosphatidic Acid Phospholipase A1): involved in, IMP PMID:25002678
- park (parkin): involved in, IMP PMID:17123504; IMP PMID:21383066
- pcm (pacman): involved in, IMP PMID:18652574
- Pex16 (Peroxin 16): involved in, IMP PMID:21826223
- piwi (P-element induced wimpy testis): involved in, IMP PMID:26808625; IBA
- Pka-R1 (Protein kinase, cAMP-dependent, regulatory subunit type 1): involved in, IMP PMID:31391193
- Pkd2 (Polycystic kidney disease 2): involved in, IMP PMID:21625494
- Psi (P-element somatic inhibitor): involved in, IMP PMID:11782446
- RacGAP84C (Rac GTPase activating protein at 84C): involved in, IMP PMID:11509670
- Rae1 (Rae1): involved in, IMP PMID:23788425
- Raf (Raf oncogene): involved in, IMP PMID:11048723
- Rcd-1r (Rcd-1 related): involved in, IEP PMID:20694743; IMP PMID:22543869
- Rcd7 (Reduction in Cnn dots 7): involved in, IMP PMID:23409089
- sa (spermatocyte arrest): involved in, IMP PMID:15456720; IMP PMID:8620860
- sfl (sulfateless): involved in, IMP PMID:25361961
- sktl (skittles): involved in, IEP PMID:27747405
- so (sine oculis): involved in, IMP PMID:12781687
- spag4 (sperm-associated antigen 4): involved in, IMP PMID:20647369
- ste24b (ste24b prenyl protease type I): involved in, IMP PMID:22690372
- ste24c (ste24c prenyl protease type I): involved in, IMP PMID:22690372
- Syx5 (Syntaxin 5): involved in, IMP PMID:12435359
- t-Grip128 (testis-specific gamma-tubulin ring protein 128): involved in, NAS PMID:34660584
- t-Grip84 (testis-specific gamma-tubulin ring protein 84): involved in, NAS PMID:34660584
- t-Grip91 (testis-specific gamma-tubulin ring protein 91): involved in, NAS PMID:34660584
- Tasp1 (Taspase 1): involved in, IMP PMID:23409089
- tbrd-1 (testis-specifically expressed bromodomain containing protein-1): involved in, IMP PMID:25652540
- tbrd-2 (testis-specifically expressed bromodomain containing protein-2): involved in, IMP PMID:25652540
- tomb (tombola): involved in, IMP PMID:17360778
- topi (matotopetli): involved in, IMP PMID:15084455
- tra2 (transformer 2): involved in, NAS PMID:8970731
- Trl (Trithorax-like): involved in, IMP PMID:24817547
- Trs20 (TRAPP subunit 20): involved in, IMP PMID:23409089
- Tssk (Testis-specific serine/threonine kinase): involved in, IMP PMID:37149634
- TTLL3B (Tubulin tyrosine ligase-like 3B): involved in, IMP PMID:19524510; IBA
- Tudor-SN (Tudor staphylococcal nuclease): involved in, IMP PMID:26808625
- twe (twine): involved in, IMP PMID:10559904; IMP PMID:23409089
- uri (unconventional prefoldin RPB5 interactor): involved in, IMP PMID:18412953
- vib (vibrator): involved in, IMP PMID:16684816
- vis (vismay): involved in, IEP PMID:12756169; IMP PMID:12756169; IEP PMID:12756170; IMP PMID:12756170; 2 more
- wnd (wallenda): involved in, IMP PMID:23409089
- wuc (Wake-up-call): involved in, IDA PMID:21570388
- wuho (wuho): involved in, IMP PMID:16762337; IEA
- Yip1d1 (Yip1 domain-containing 1): involved in, IMP PMID:25361961
- zpg (zero population growth): involved in, IMP PMID:26116660

Genes annotated directly: involved in, IBA (11):
- qin (qin)
- aub (aubergine)
- AGO3 (Argonaute 3)
- Kots (Kotsubu)
- TTLL3A (Tubulin tyrosine ligase-like 3A)
- papi (papi)
- Hrb27C (Heterogeneous nuclear ribonucleoprotein at 27C)
- CG30075 (uncharacterized protein)
- nesd (nessun dorma)
- tej (tejas)
- shu (shutdown)

Genes annotated directly: involved in, IEA (8):
- CG14341 (uncharacterized protein)
- Prtl99C (Protamine-like 99C)
- ProtB (Protamine B)
- ProtA (Protamine A)
- CG14835 (uncharacterized protein)
- CG14079 (uncharacterized protein)
- Tpl94D (Transition protein-like 94D)
- CG42355 (uncharacterized protein)

Complexes and other annotated entities (1):
- Testis-specific gamma-tubulin ring complex: involved in, NAS PMID:34660584

Further genes annotated to more specific terms (154):
E(bx), CG12395, Nap1, Vrp1, ATPsynbetaL, Cby, gish, Act5C, Bruce, ms(2)35Ci, Cds, eIF2A, jar, alien, Bug22, Cog1, porin, CSN5, CG17687, Rab11, pal, Adgf-A2, mlt, B9d2, CSN7,
gdrd, mfrn, S-Lap2, ScsbetaA, CSN3, Dhc36C, EndoG, HP1e, Cdk1, Reepl1, TTLL1A, CSN4, hts, brun, EcR, Phf7, Pen, Hydr2, sns, tctn, CycB, Exo84, Dhc62B, Mst98Cb, InR,
Cog7, ms(3)76Cc, S-Lap3, Cul2, CG6980, ana1, eIF3m, Mgtor, Lkb1, shi, heph, Dark, ms(2)34Fe, ntc, atlas, S-Lap1, CSN6, nes, Mst77Y-13, Chc, S-Lap4, fws, Fadd, PolG1, didum,
Drice, Cog6, loopin-1, Sec8, Cog3, yuri, Cyt-c-d, WASp, Cog4, Mst98Ca, peo, CG13032, mfr, Osbp, Arp53D, Myt1, S-Lap8, Past1, how, CG30275, klhl10, poe, CG43167, sw, Cdc42,
Mst77F, nsr, fan, S-Lap5, CG34297, CG4511, CG30268, Cep135, milt, bol, scat, scra, Npc1a, Prosalpha6T, Alms1a, Rsph3, oys, CG16719, HBS1, Cog8, S-Lap7, cmb, SAK, gudu, Pif1A,
Klp59D, Cka, ALiX, Dronc, polo, mad2, Fmr1, pelo, Dlc90F, Duba, blanks, knon, Mst77Y-7, Cog2, Dredd, Taz, chico, Mps1, Dnaaf3, asl, Dnah3, TTLL1B, CG17118, soti, Gli,
aux, CSN1b, Ack, unc
